Gene set: Apolipoprotein A-I
Species: Homo sapiens
Database: Enrichr library PhenGenI Association 2021
Set type: genes mapped to variants associated with a trait
Resource: https://www.ncbi.nlm.nih.gov/gap/phegeni

Genes (33):
ARMS2, BTBD16, DLEU7, DSC3, FLRT2, GALC, GUCY1B2, LOC101927359, LOC101927849, LPA, LPAL2, LRRC4C, MIR302F, MTND5P17, NPAP1P6, NPY2R, PCAT5, PDE4D, PLG, PPP2R2B, RBM46, RPL18P8, RPL5P21, RPL7AP56, RPLP2,
RSPO2, SLC22A2, SLC22A3, SNORA52, TLE4, TMEM244, TMOD2, TMOD3
